# regulation of synapse assembly

Organism: Gallus gallus
Source: Gene Ontology annotations
Aspect: biological process
Evidence codes: IBA biological aspect of ancestor; IEA electronic annotation

Any process that modulates the frequency, rate or extent of synapse assembly, the aggregation, arrangement and bonding together of a set of components to form a synapse.

Genes annotated directly (1):
- SRGAP2 (SLIT-ROBO Rho GTPase activating protein 2): involved in, IBA; IEA

Genes annotated directly: involved in, IEA (11):
GRID2, SEMA4D, OGT, EPHB2, RAB17, RAP2A, NTN1, CRTAC1, SETD5, GRID1, CTNNB1

Genes annotated directly: involved in, IBA (8):
- CCDC141 (coiled-coil domain containing 141)
- LSAMP (limbic system-associated membrane protein)
- MDGA1 (MAM domain containing glycosylphosphatidylinositol anchor 1)
- NTM (neurotrimin)
- OPCML (opioid binding protein/cell adhesion molecule like)
- SDC2 (syndecan 2)
- SRGAP1 (SLIT-ROBO Rho GTPase activating protein 1)
- SRGAP3 (SLIT-ROBO Rho GTPase activating protein 3)

Further genes annotated to more specific terms (55):
AGRN APP ARHGAP33 CASKIN1 CBLN1 CLSTN1 CLSTN3 CPEB3 CUX2 CYFIP2 DCX DLG5 EFNA5 EIF4G1 EPHA7 EPHB1 EPHB3 FAM107A FZD1 GHRL GNA13 GPC4 IGSF11 IL1RAP IL1RAPL2
LHFPL4 LIN7C LOC107049953 LOC107054133 LOC121106448 LRFN5 LRP4 LRRTM3 LZTS1 MAP1B MUSK MYCBP2 NECTIN3 NEURL1 PDZD11 PPP1R19B PRICKLE1 PTK2B PTPN13 PTPRS RAC1 S1PR2 SLITRK1 SLITRK4 SLITRK5
SLITRK6 SRPX2 UBE3B VPS35 VSTM5

Identifier: GO:0051963
Synonyms: regulation of synapse biogenesis; regulation of synaptogenesis
Parent terms: is a regulation of synapse organization; is a regulation of cell junction assembly
Regulates: regulates synapse assembly
Child terms with annotated genes: regulation of synaptic assembly at neuromuscular junction (5); negative regulation of synapse assembly (3); positive regulation of synapse assembly (21); regulation of postsynapse assembly (17); regulation of excitatory synapse assembly (9); regulation of presynapse assembly (14); regulation of inhibitory synapse assembly (3)
